Structure: Dpapp
Species: Caenorhabditis elegans
Database: Alliance of Genome Resources curated wild-type expression
Description: Embryonic cell of pedigreeDpapp .
Identifier: WBbt:0006366
Parent terms: is a body wall muscle cell from D lineage; is a embryonic cell; is a VMR

Genes expressed here (4):
- pha-1 (F-box domain-containing protein;FTH domain-containing protein): (Nematoda Life Stage, in situ reporter) PMID:7607088
- fkh-2 (Forkhead box protein fkh-2): (Nematoda Life Stage, in situ reporter) PMID:11044397
- hlh-1 (Myoblast determination protein 1 homolog): (Nematoda Life Stage, RNA in situ) PMID:7607073
- pes-1 (Forkhead box protein pes-1): (Nematoda Life Stage, in situ reporter) PMID:8162851
